Organism: Dictyostelium discoideum
Source: Gene Ontology annotations
Aspect: biological process
Evidence codes: IBA biological aspect of ancestor; IEA electronic annotation

Genes annotated directly (1):
- fdfT (farnesyl-diphosphate farnesyltransferase): involved in, IEA; IBA

Further genes annotated to more specific terms (4):
- DDB_G0268742 (hypothetical protein)
- fps (FDP synthase)
- ggps1 (geranylgeranyl diphosphate synthase 1)
- DDB_G0278823 (hypothetical protein)

GO term: farnesyl diphosphate metabolic process
The chemical reactions and pathways involving farnesyl diphosphate, an intermediate in carotenoid, sesquiterpene, squalene and sterol biosynthesis, as well as a substrate in protein farnesylation.
Identifier: GO:0045338
Synonyms: farnesyl diphosphate metabolism
Parent terms: is a phospholipid metabolic process; is a terpenoid metabolic process
Child terms with annotated genes: trans, trans-farnesyl diphosphate biosynthetic process (4)
